Organism: Homo sapiens
Source: Enrichr library Rummagene transcription factors
Set type: gene sets mined from supplementary tables of open-access papers
Resource: https://rummagene.com/

Genes (753):
SRPX, ANXA2, NCAM2, RDH10, PAG1, ENTREP1, ARFGAP3, FSBP, GOLGA2, TUBA3D, NAT2, OTULINL, SLC26A2, PPP1R15B, KLF15, PTGER4, KDELR2, GLUD1, CSRNP1, CCNYL1, RAB4A, RETREG1, TCIM, PCBD2, ZIC5,
NDRG1, SMS, ERGIC2, CNOT12, ESRP2, ENPP5, PSME4, CHST2, RNF4, DAP, CDC42EP2, WWC1, CDCA7L, DOCK4, RIN2, SPRY1, ACOT9, UGT2B28, TMOD2, SLC35F3, PRKD1, EDEM3, ABCC4, KIF5C, ATP8A1,
FAM234B, NEDD9, SELENOS, SEC24B, FHIP2A, FOXD4L5, MFSD2A, MYZAP, SERP1, IRS2, SLC35F2, CCDC80, DIPK2A, POLR2M, MYBPC1, TBX15, PPP2R2A, TLE3, MMAA, STX1A, YOD1, FAM177A1, SAT1, DHCR24, ADH1B,
HERC3, STXBP6, NUDT9, PPM1D, GNMT, IL17RD, MARCKS, UGT2B17, PPFIA2, FRY, CCNYL2, MAOA, DNAJC10, KBTBD11, ALDH1A3, EPHA7, ASIC1, VPS26B, CADPS2, UGT2B11, HK1, EDN2, HOXC9, CAMK2B, VMP1,
FRMPD2B, CMBL, MAP1B, PNPLA8, PRUNE2, GSPT1, ASAP2, TULP4, ATP10A, DCAF6, ZNF764, TRIB1, AASS, ROR1, TGM3, HMGXB3, BARD1, CAB39L, DDB2, FRMPD2, APPBP2, TNFRSF10B, HMGCR, ITPR1, DNM1L,
CCNYL3, LGI2, GPCPD1, CDK6, FECH, MANBA, GOT1, ATP2B1, SLC15A2, CALU, TMEM117, KLHL29, LONRF1, CHRNA2, AHNAK, SUN2, FAM110B, SELENOP, UGT2B7, NTAQ1, SIPA1L2, TLE1, PTK7, RHOBTB3, CDYL2,
PPP1R14C, NKX3-1, DGAT2, ZNG1B, FRYL, SGK3, IMPDH1, ACVR2A, PGM5, SLC2A3, EPN2, SPCS3, ADAM7, CYTH1, WWP1, PICALM, ABHD2, GADD45G, LIMCH1, UBE2NL, MEAF6, UGT8, IRF2BPL, MERTK, LAPTM4B,
EDEM1, PIAS1, PARVA, NOVA1, UAP1, SEC61A1, HS3ST4, BHLHE41, PTPRN2, KCTD21, TMEFF2, AR, DYNC1LI1, TARBP1, RTN4RL1, FAXC, PSMD11, PPM1K, FUT8, MGAT4A, CBLL2, DBI, PICK1, APLN, TMEM164,
TOM1L2, GCOM1, RASSF5, ST7, NNMT, ZNG1A, UGT2B10, STEAP1, STK39, LRRFIP2, LRRC8A, TUBG1, PTPN1, SSR3, NIPA2, TMEM65, TRPM2, LRRC20, UGDH, CCNG2, DEPTOR, ZHX1, CFAP69, KCTD9, GOLGA4,
VLDLR, GFM1, TRPM8, SSBP3, AKAP1, MEAK7, SYTL2, GTF3C6, BRD2, THRAP3, MYLK, FGD4, CA8, MAP2K4, PPP2CB, NAMPT, RASL11A, SOCS2, SLITRK6, TBC1D4, ELOVL2, CDK18, TP53INP1, PYGB, CADM1,
SLC25A33, PPP1CB, KCNS3, ITGAV, MON1B, KLF5, MAP7D1, USP18, OSR2, GLUD2, STYK1, FOSL2, OGFRL1, GTF2E2, ACKR3, ANKHD1-EIF4EBP3, IP6K3, DNAJC1, RNF144B, DNAJB9, PFKFB2, PGM3, PCDH1, WNT5A, MAP7,
STARD4, PRKAB2, CDC42EP3, ERRFI1, CTTN, PDLIM5, DDC, CITED2, SLC43A1, ODC1, LDLRAD3, MAN1A1, ELOVL7, GCLC, KCNMA1, LPAR3, MAF, FOXD4L6, CREB3L4, INPP4B, PURA, FAM217B, FBXO31, MCTP1, CLDN12,
FOXD4L1, HSD17B4, MACIR, BTG2, RHOU, SORD, ARHGEF26, MLPH, FADS2, TNFRSF1A, CRY1, SLC38A2, TSKU, RASL11B, CDC42SE1, MICAL1, B3GNT2, SLC10A7, GMNC, ELAPOR2, TPM1, GLUL, SPRY2, MIA3, PRKCH,
ABTB2, CNKSR3, KLF6, RBM45, TIMP2, FOXD4L4, DCUN1D3, KLF4, FYRD1, WIPI1, ZBTB7C, SNAI2, ABHD3, STK3, TMEM79, COG3, CDK2AP2, HMGCS2, SAR1B, PKIB, PIK3AP1, ABCC5, EIF2AK3, TIMM23B, TRERF1,
B3GAT1, VTA1, RASSF8, ANKHD1, USP10, IGF1R, ORC5, KCNH2, FOLH1B, CDK14, ANTXR1, RUNX1, ENTPD7, MAN1C1, ERMP1, CDR2, NRP1, TPD52, CTSH, KCNN2, HBEGF, FOLH1, CERS4, STEAP1B, B4GALT1,
PER1, SOWAHB, PLPP6, GRAMD2A, HIPK2, P4HA2, FKBP14, NEDD4L, GASK1B, EAF2, MTOR, ATOSA, WLS, PTPRU, GOLPH3, TBC1D8, CAP2, NDEL1, NR4A1, SPTLC3, TACC2, L3MBTL3, CD9, RDH16, GRIP1,
MBOAT2, FAM81A, SLC16A10, UGT2B4, STXBP5L, KRT18, ELK4, KIF13B, COLEC12, ACSL3, ABCC1, LRCH1, SUSD4, CBLL1, RASSF3, BAMBI, IGFBP3, SLC36A4, ELL2, B2M, GLDC, SHROOM3, SPRYD7, BCL2L14, MCPH1,
MRPS18A, PSMD8, AGR2, TSPAN3, MYL12A, EEF2K, HEBP2, DPYSL2, HOMER2, PMEPA1, PDIA5, NSDHL, ATOSB, PACS1, SLAIN2, ZBTB1, CHKA, GALNT3, MOGAT2, FLNB, AEN, RAB3B, OTULIN, PLPPR1, CMPK2,
ANKH, DSC1, ADAM9, EXOC8, TSHZ3, KRT8, GREB1, ALB, BMP6, SNAPC1, SYT17, SASH1, SCYL1, PBX1, GC, ADH1C, GRHL1, TUT7, TNFAIP8, TUBA3C, TNFAIP2, AK4P3, GLRX, SYNJ1, CCNI,
CCDC141, TMCC3, PITX1, UBE2J1, SCAP, COL2A1, FDFT1, PLCH1, MXI1, CMC2, NAT1, PTPRM, CEMIP2, CROT, ATG101, NT5DC3, SLC2A1, OTUD7B, PYROXD2, USP41P, NCOA7, RHOBTB2, DENND2B, KCTD3, POP1,
VCL, BICD2, ZBTB16, LACTB2, SFXN5, SEC24A, TAX1BP1, EYA2, BEND4, GOLIM4, CXXC5, IQUB, ZNF18, ACTA2, CD83, TBC1D1, TMTC2, ATP1B1, SLC30A7, HSD17B11, LRP11, MYL12B, KDM6A, TEX2, RREB1,
SEMA6D, SPOCK1, WDR41, TMPRSS2, TRIM36, PHF8, BCAP29, ZNF518B, ANXA2P2, CSGALNACT1, BMF, G3BP2, KDM7A, CANT1, RGS10, ID2, MICOS10, CTNNA2, CDON, ATP8B2, NNT, VOPP1, ZNG1C, ZNG1E, CCDC69,
PLEKHH1, SLC7A2, ASRGL1, NEURL1, ZBTB24, GLCCI1, MYOF, ZC3H14, ADD3, FOXD4L3, LIN7B, TIMM23, FXR2, FAM111A, ERP44, ALDH1A1, PTPN21, TNFSF15, THUMPD1, SMOX, GXYLT2, FADS1, ACAD8, TSPAN8, ARHGAP26,
EPS15, IRX2, BMX, ZMYND15, GDF15, SEPTIN11, MMP16, ERN1, FOXD4, EXTL2, PMP22, MALT1, ACAA1, SMPDL3A, HMGCS1, EXPH5, CYP2J2, FNDC3B, CCDC149, F2RL1, MPC2, GRB10, GLYATL3, STK17B, MKLN1,
PAK1IP1, TNFAIP3, MAMLD1, ARHGAP28, PRAG1, MAP9, MAP2K6, TNS1, JAKMIP1, HES6, AK4, PLPP5, GORASP2, ELOVL5, SUCO, FOXO3, PASK, SEC24D, PKNOX2, IGSF3, NUAK2, HEXIM1, SNX25, HID1, BCL2L1,
DNAJC12, CNDP2, COPG1, RHOB, CAPZB, SC5D, ARAP2, CARTPT, ADRB1, CNKSR2, PPFIBP2, ADH1A, SQOR, ACOX3, MAPK6, SSR1, GLRX2, PWWP3B, EPHX1, RNF144A, SGMS1, TMEM87B, MPZL1, TM4SF1, TOX3,
SRCIN1, SPATA13, CD24, SLC30A4, UGT2B15, SEC14L2, CPEB3, CAMKK2, CDCA7, DPYSL5, SGK1, TMEM181, SORL1, IL6R, TIPARP, CPEB4, SLC38A1, ADCY1, CENPN, SMAD3, KCTD1, BMPR1B, MARCHF5, ST6GALNAC1, TSPYL2,
LGALSL, PRDX6, THRB, CDKN1A, ELMO2, AFF3, C8orf44-SGK3, ZBTB10, MAK, HSD3B2, FAM174B, ADORA1, ZDHHC9, EML1, TNFRSF10A, VEGFA, SLC2A14, VSIG10, KLK1, MTMR9, PIK3R3, GOLGA3, CRAT, TMEM184A, SLC9A7,
FIGNL1, ZNF703, CCDC83, NDFIP2, TMEM62, ZNG1F, FNBP1L, REEP1, ST3GAL4, GALNT7, SEPTIN9, CORO2A, IDH1, VGLL4, LRIG1, FKBP5, PLEKHB2, PLPP1, PHLDB2, DNAJC17, TNFRSF10D, TRAM1, ATG13, LIFR, HSD3B1,
TNFRSF10C, ACP3, ADAM23, RPN1, FBXW2, DNAL1, RAVER2, ATP1A1, TM7SF3, LARP1B, PIK3R1, NFKBIA, GPC3, ANGPT2, ARF4, BCHE, ASAH1, LRRN1, CAPN2, GRHL2, ISG20, SLC38A4, ZFAND3, CDH26, SMOC2,
UBE2N, NCAPD3, ACACA

Gene set: PMC10274745-media-4.xlsx-S3A-Table S3 Reanalysis Of Publicly Available Data To Identify AR And ER Direct Target Genes Related To Figure 1 AR
Study: PMC10274745
